DIURETIC
Homo sapiens, DGIdb

Targets (12):
- NOS3 (nitric oxide synthase 3): PharmGKB
- NOS1AP (nitric oxide synthase 1 adaptor protein): PharmGKB
- NOS1 (nitric oxide synthase 1): NCI
- NELFCD (negative elongation factor complex member C/D): PharmGKB
- USP5 (ubiquitin specific peptidase 5): PharmGKB
- PRKCA (protein kinase C alpha): PharmGKB
- BDNF (brain derived neurotrophic factor): NCI
- NEDD4L (NEDD4 like E3 ubiquitin protein ligase): PharmGKB
- CDCA3 (cell division cycle associated 3): PharmGKB
- PDE4D (phosphodiesterase 4D): PharmGKB
- GNB3 (G protein subunit beta 3): PharmGKB
- KCNE1 (potassium voltage-gated channel subfamily E regulatory subunit 1): PharmGKB
